microRNA set: mitotic spindle microtubule
Species: Homo sapiens
Database: miEAA, miRPathDB GO Cellular component mature

microRNAs (2):
hsa-miR-1-3p, hsa-miR-615-3p
